Gene list: Dust
Species: Homo sapiens
Database: Harmonizome dataset CTD Gene-Chemical Interactions
Link: http://ctdbase.org/detail.go?type=chem&acc=D004391
Set type: chemical
Association: gene-chemical associations by manual literature curation
Measurement: association by literature curation

Genes (32):
CCL5 PRKCA IL13 TNF AR CYP1A1 NR3C1 CCL3 IL1B CXCL2 PGR PRKCE IL7 CYP1B1 IL6 ESR1 IL10 IL12B CSF2 CALCA IL1A CCL2 VEGFA IFNG CRP
ADH5 CXCL10 CCL11 IL3 PPARG CXCL1 CXCL8
